# H3K4me3 MCF-7 hg19

Organism: Homo sapiens
Source: Enrichr library ENCODE Histone Modifications 2015
Set type: genes marked by a histone modification in a cell type, from ChIP-seq
Resource: http://genome.ucsc.edu/ENCODE/downloads.html

Genes (1889):
A1BG, AAAS, AAK1, ABCC13, ABCD1, ABCE1, ABCG4, ACAA2, ACADL, ACADVL, ACBD7, ACIN1, ACOX1, ACP7, ACRBP, ACTL10, ACTL6A, ACTR3C, ACTRT3, ACVR2A, ACVR2B, ACY3, ADAMTS15, ADAMTS17, ADAMTS7,
ADAP2, ADARB2, ADARB2-AS1, ADAT3, ADGRL2, ADIPOR1, ADM, ADNP2, ADORA2B, ADRA1B, ADRA2A, ADRB2, AGAP2, AGPAT4, AGPAT5, AGTR1, AHCY, AHCYL2, AHSA1, AIFM2, AIG1, AIMP2, AKAP13, AKAP8, AKIRIN2,
AKIRIN2-AS1, ALDH16A1, ALDH1A3, ALDH7A1, ALG12, ALG9, ALKBH5, ALKBH7, AMACR, AMDHD2, AMER1, AMOT, ANKDD1A, ANKRD11, ANKRD18DP, ANKRD24, ANKRD27, ANKRD34A, ANKRD42, ANKS1A, ANOS1, ANTKMT, ANXA3, ANXA4, ANXA9,
AP5B1, APAF1, APBB1, APBB3, APH1A, APIP, APOC1, APOC1P1, APOO, APP, ARFGEF1, ARHGAP11A, ARHGAP12, ARHGAP21, ARHGEF11, ARHGEF26, ARL6IP4, ARMC3, ARMC5, ARMCX5, ARPC4, ARPC4-TTLL3, ARPIN, ARPIN-AP3S2, ARRDC2,
ARSD, ARSJ, ART5, ASPNAT, ASXL1, ATF4, ATL2, ATP10D, ATP12A, ATP13A4, ATP1A3, ATP6V1B2, ATXN10, ATXN7, ATXN7L2, AUTS2, AVL9, B3GALT5-AS1, B3GNT4, B3GNT9, B9D2, BACE2, BAG4, BAHD1, BAIAP2,
BAMBI, BATF2, BBS5, BCAP29, BCL10, BCL11A, BCL2L1, BCL2L14, BCL6, BCL9L, BCO2, BCR, BID, BIN1, BLOC1S4, BMP1, BMP2, BMP8A, BMP8B, BMPR2, BMS1, BOC, BOK-AS1, BRWD3, BTC,
BYSL, C10orf88, C11orf91, C12orf42, C14orf132, C17orf100, C17orf107, C17orf75, C19orf12, C19orf81, C1orf216, C1orf220, C1QBP, C1R, C20orf96, C22orf39, C2CD5, C4orf46, C5orf24, C6orf132, C6orf141, C6orf147, CA11, CA13, CACNA2D1,
CACYBP, CAMK1D, CAMK2D, CAMSAP1, CAPN1, CAPS2, CAPZA1, CARD8, CASP10, CASP9, CAST, CASZ1, CBLL1, CBS, CBX1, CBX3, CBX3P2, CBX5, CC2D2B, CCDC117, CCDC126, CCDC138, CCDC142, CCDC149, CCDC160,
CCDC169, CCDC169-SOHLH2, CCDC186, CCDC22, CCDC28A, CCDC28B, CCDC63, CCDC85B, CCND3, CCNT1, CCSAP, CCT2, CD164, CD83, CDC20B, CDC25A, CDC42EP3, CDC50B, CDC7, CDCA2, CDH10, CDH2, CDK11A, CDK11B, CDK13,
CDK2AP2, CDON, CDYL2, CENPBD1P, CENPM, CENPO, CENPP, CENPS, CENPS-CORT, CENPT, CEP41, CEP44, CEP68, CEPT1, CERCAM, CERS2, CERS5, CERT1, CFAP144, CFAP184, CFAP299, CFAP300, CFAP47, CFAP77, CFLAR,
CGREF1, CH25H, CHD3, CHMP4A, CHORDC1, CHPF, CHRM1, CHRNA5, CHST13, CHST3, CHSY1, CHSY3, CHTF8, CIART, CIB3, CIDECP1, CILP2, CIMIP2C, CIMIP5, CIMIP6, CITED1, CITED4, CKAP5, CLBA1, CLCC1,
CLCF1, CLCN4, CLDN1, CLDN23, CLDN7, CLEC2B, CLHC1, CLMP, CLN3, CLPB, CLPSL2, CLPTM1, CLPX, CLSPN, CLSTN1, CLUHP3, CMBL, CMPK2, CMTM7, CNIH3, CNIH4, CNKSR1, CNNM1, CNNM2, CNOT2,
CNOT6L, CNOT9, CNTFR, CNTLN, CNTN5, COL14A1, COL4A3, COL4A4, COL5A1, COL6A2, COL6A4P1, COL8A2, COPA, COPS8, COQ2, COQ6, CORO1A, CORO7, CORO7-PAM16, COX15, COX6C, COXFA4L3, CPEB2, CPPED1, CPSF3,
CPT2, CRABP2, CRACR2B, CRCP, CREB3L1, CREBRF, CRLS1, CRY1, CRY2, CRYZ, CSAD, CSF1, CTBP2, CTDSP2, CTDSPL2, CTF1, CTNNA1, CTNS, CTPS1, CTPS2, CTSA, CTSF, CTSO, CUL1, CUL2,
CUL3, CUL5, CXCL3, CXXC1, CXXC4, CYB5D2, CYP46A1, CYP4F11, CZIB, DACH1, DBF4, DBIL5P, DCAF1, DCAF13, DCAF17, DCPS, DCUN1D4, DCXR, DDHD2, DDX1, DDX60, DEF8, DEK, DERA, DEXI,
DGAT2, DGKH, DHRS4L1, DHX40, DHX9, DIAPH2, DIPK2A, DIRAS2, DIRC3, DIS3, DIS3L, DKK1, DKK2, DLG1, DLG4, DLGAP1-AS1, DNAAF11, DNAAF19, DNAH10, DNAH11, DNAH12, DNAI1, DNAJB12, DNAJC16, DNAJC28,
DNAJC4, DNAJC5B, DNAJC6, DNPH1, DOCK10, DOCK8, DOLK, DORIP1, DPP3, DPP4, DPP9, DPY19L2P2, DPY19L2P3, DPY19L3, DR1, DRAM1, DRC1, DRC2, DRC7, DRC8, DSTN, DSTYK, DTWD2, DUSP19, DUSP28,
DUT, DVL1, DYNC2I2, DYRK2, E2F6, EBF2, ECHDC1, EDF1, EDN2, EED, EEF1A2, EFEMP1, EFNA4, EFNB2, EGF, EHHADH, EIF2S1, EIF3F, EIF4E1B, EIF4G3, EIF5A, EIF5A2, ELFN2, ELL3, ELMOD2,
ELOVL5, ELOVL6, ELP1, ELP6, EML1, EML5, EMX1, EN2, ENDOG, ENKD1, ENKUR, ENO1, ENO2, ENO4, ENOX1, ENTPD8, ENTREP1, EOGT, EOMES, EPB41L4A-DT, EPC2, EPHA2, EPHB1, EPM2A, ERAP1,
ERVK13-1, ETFDH, ETS2, EVPLL, EWSR1, EXOC2, EXOSC8, FAABTP, FABP5P3, FAM117B, FAM13A, FAM161B, FAM162B, FAM163A, FAM171A1, FAM185A, FAM201A, FAM219B, FAM222A, FAM76B, FAM91A1, FANCA, FANCE, FANCG, FASTKD2,
FASTKD5, FAXC, FBH1, FBN2, FBXL19, FBXO11, FBXO27, FBXW11, FDXACB1, FEM1B, FERMT2, FGF5, FHIP1A, FIBCD1, FIBIN, FIGN, FIRRM, FIZ1, FKBP8, FLII, FLJ21408, FLT1, FLT3, FLT3LG, FMC1,
FMNL1, FMNL2, FMO4, FMO5, FN1, FN3K, FOLH1, FOXA1, FOXI3, FOXO4, FOXP1, FOXQ1, FRAS1, FRMD5, FRY, FSD1L, FSIP2, FUT2BP, FXN, FXYD6-FXYD2, FYTTD1, G3BP1, GABPB1-IT1, GABPB2, GADD45G,
GADL1, GALNT6, GARIN5A, GARS1, GBE1, GCLM, GCNT2, GDPD5, GEMIN6, GEN1, GGA1, GGTA1P, GINS2, GJA3, GK5, GLDN, GLIDR, GLIPR1L1, GLOD5, GLRA2, GLS2, GLUL, GLYCTK, GNA14, GNB2,
GNG5, GNG8, GOLM2, GORASP2, GPAT3, GPER1, GPHN, GPM6A, GPN1, GPN2, GPR27, GPR37, GPR68, GPR78, GPRC5A, GRB10, GRB14, GRSF1, GSE1, GSTM4, GTF2A1, GTF2H2C, GTF2H2C_2, GTF3C4, GTPBP3,
GULP1, H2AC14, H2AC20, H2AC25, H2AC4, H2BC12, H2BC15, H2BC18, H2BC26, H2BC4, H2BC7, H3C13, H4C3, HAR1B, HAUS7, HCK, HDAC2, HDAC7, HECTD4, HECW2, HENMT1, HERC3, HERC6, HERPUD1, HES2,
HEXB, HEXD, HEXIM1, HIGD2A, HIP1R, HIPK3, HLA-H, HMBS, HMCN1, HMG20A, HMGN4, HMSD, HNRNPDL, HNRNPUL2, HNRNPUL2-BSCL2, HOXA13, HOXA4, HOXB5, HOXB9, HOXC4, HOXC5, HOXC6, HOXD11, HPGD, HR,
HS3ST3B1, HSD17B11, HSD17B7, HSD17B7P2, HSF2BP, HSPA6, HTR1E, HTR2A, HTR7, HTT-AS, HYDIN, ICA1, ICAM1, ICE1, IDH2, IDI1, IDNK, IER5, IFIT2, IFIT3, IFITM2, IFT70A, IFT70B, IFT80, IGF1R,
IGFBP3, IGSF3, IL17D, IL1RAPL2, IL6R, ILDR2, INAFM1, INAVA, ING1, INPPL1, INSYN2B, INTS13, IQSEC3, IRAK2, IRX3, IRX5, ISL1, ISL2, IST1, ISY1, ISY1-RAB43, ITGAV, ITGB6, ITSN1, IVD,
JADE2, JAZF1-AS1, JOSD1, JTB, KAAG1, KANK3, KANK4, KAT2B, KAT5, KAT6A, KAT6B, KBTBD4, KCNA7, KCNAB2, KCND3, KCNF1, KCNJ3, KCNJ6, KCNQ5, KCNT2, KCNV1, KCTD20, KDM3A, KDM4A, KDM8,
KDSR, KHDC1, KHDRBS1, KIAA0586, KIAA0753, KIAA1586, KIF12, KIF13B, KIF21B, KIF26B, KIF3A, KIF6, KIF9-AS1, KLC2, KLC4, KLF13, KLF7, KLHDC1, KLHL17, KLHL35, KLK6, KMT5B, KPNA3, KPTN, KRT18,
KRTAP10-5, LAD1, LAGE3, LAMC1, LANCL2, LAPTM4A, LAPTM4B, LARP1B, LBR, LDLRAD4, LEMD2, LENG8, LENG9, LGALSL, LGR4, LHFPL1, LHX1, LHX9, LIF, LINC00339, LINC00472, LINC00494, LINC00574, LINC00954, LINC01138,
LINC01465, LINC02875, LIPG, LITAF, LIX1L, LMNTD1, LMTK1, LNP1, LNPEP, LOC100128071, LOC100128338, LOC100128788, LOC100129387, LOC100129427, LOC100129662, LOC100129845, LOC100130581, LOC100130950, LOC100131320, LOC100131551, LOC100132352, LOC100133091, LOC100133315, LOC100134368, LOC100134713,
LOC100144597, LOC100287177, LOC100287616, LOC100288069, LOC100288198, LOC100288846, LOC100289561, LOC100302650, LOC100499177, LOC100505483, LOC100505678, LOC100505715, LOC100505854, LOC100505989, LOC100506033, LOC100506394, LOC100506451, LOC100506686, LOC100506874, LOC100506930, LOC100507421, LOC100507462, LOC100507589, LOC100630918, LOC100630923,
LOC113230, LOC170425, LOC220729, LOC283089, LOC283194, LOC286189, LOC338799, LOC339874, LOC340544, LOC375190, LOC375295, LOC387646, LOC387895, LOC389765, LOC400027, LOC400752, LOC400891, LOC401074, LOC439994, LOC440600, LOC440925, LOC595101, LOC63930, LOC642236, LOC642846,
LOC643339, LOC643650, LOC645513, LOC646762, LOC646851, LOC647323, LOC653566, LOC728084, LOC728392, LOC728723, LOC728819, LOC729156, LOC729911, LOC84989, LOC91149, LONRF2, LPAR5, LRAT, LRBA, LRFN2, LRFN4, LRIG3, LRP2, LRRC37A3, LRRC42,
LRRC4C, LSM11, LTBP1, LTBP3, LUC7L, LYPD6B, LYRM4, LYSMD2, LZIC, M6PR, MAB21L3, MACROH2A2, MADD, MAF, MAN2A1, MANEAL, MANSC1, MAP1B, MAP2K7, MAP3K20, MAP3K3, MAP3K5, MAP3K6, MAP4, MAPK1,
MAPK15, MAPK6, MAPKAPK5-AS1, MARCHF4, MARCHF8, MARCHF9, MAST2, MASTL, MAT2A, MAT2B, MATCAP2, MATN2, MATR3, MBD6, MBLAC1, MBNL1-AS1, MCC, MCF2L2, MCM3AP-AS1, MDGA1, MDH1, MDK, MEAF6, MECOM, MED24,
MEGF6, MEGF9, MEIS1, MELTF, MESP1, MESP2, METTL2A, MEX3A, MFN1, MFSD1, MFSD8, MGC16275, MGC2752, MGST3, MIA3, MICAL1, MICOS13, MIGA2, MINAR1, MINDY3, MINPP1, MIR1184-1, MIR1184-2, MIR1184-3, MIR1204,
MIR1248, MIR1258, MIR1292, MIR1470, MIR1539, MIR193A, MIR21, MIR210, MIR3124, MIR3143, MIR3184, MIR3189, MIR3190, MIR330, MIR3613, MIR3661, MIR3665, MIR3678, MIR423, MIR4279, MIR4323, MIR4492, MIR4505, MIR4634, MIR4638,
MIR4645, MIR4664, MIR4683, MIR4767, MIR4792, MIR4799, MIR574, MIR638, MIR663A, MIR760, MIR935, MIRLET7I, MKS1, MLF2, MLST8, MN1, MNT, MOB2, MOB3A, MOB4, MOCS1, MOGS, MON1A, MON1B, MORC2,
MPDU1, MPHOSPH10, MPHOSPH8, MPV17L, MRC2, MRI1, MRPL11, MRPL4, MRPL48, MRPS12, MRPS28, MSH2, MT1F, MTARC1, MTARC2, MTFP1, MTX2, MVD, MX1, MXI1, MYB, MYNN, MYT1, N4BP2L1, NACA4P,
NAF1, NAGLU, NALF2, NAP1L1, NAP1L2, NAP1L3, NAP1L4, NAP1L6P, NAPG, NAT14, NBEA, NBPF1, NBPF15, NBPF3, NCAM1, NCAPD2, NCAPH2, NCKAP5, NCR3LG1, NCS1, NDUFA11, NDUFAF3, NDUFC2, NDUFC2-KCTD14, NDUFS3,
NECTIN3, NEDD4, NEK6, NEK8, NELFCD, NEMP2, NFATC2, NFE2L2, NFIA, NFKB1, NFKBIZ, NHLRC1, NHSL2, NICN1, NIPSNAP1, NKD2, NKTR, NKX2-8, NMB, NME6, NMT1, NOG, NOL4L, NONO, NOP53,
NOPCHAP1, NOTCH2NLA, NOTO, NOVA1, NPAS3, NPC1, NPHP3-AS1, NPL, NPRL2, NRG4, NRM, NRP2, NSUN5P1, NTN4, NTSR1, NTSR2, NUDT15, NUDT19, NUDT4, NUDT4B, NUP153, NUP62, NXN, NXPH1, NXPH2,
OAF, OASL, OAZ3, OBSL1, OCIAD2, OCLN, OCRL, ODAD2, OGFR, ONECUT1, ORC4, OSBPL10, OSGIN2, OTUB2, OTUD1, OTUD5, OTUD7B, OTULIN, OTX1, OVOL2, OXCT1, P2RX2, P4HTM, PACSIN1, PACSIN2,
PAH, PALS2, PAM, PANK2, PANK4, PARD3B, PARP11, PARP3, PARP9, PARVA, PATJ, PBX4, PBXIP1, PC, PCBD1, PCBD2, PCDH15, PCDH17, PCDHA12, PCDHA13, PCDHA6, PCDHA7, PCDHA8, PCDHB11, PCDHB14,
PCDHB3, PCDHB4, PCDHB6, PCDHB9, PCDHGA1, PCDHGA10, PCDHGA7, PCDHGA9, PCDHGB5, PCDHGC4, PCNX2, PCOTH, PCP4L1, PCSK6, PCYOX1, PDCD10, PDE1B, PDE7A, PDE9A, PDGFB, PDIA3P1, PDK2, PDPR, PEAK1, PELO,
PELP1, PER3, PES1, PET117, PEX11B, PFDN4, PFDN5, PFKFB4, PGM5P2, PHF14, PHF8, PHKA2, PHLDA1, PHPT1, PHYKPL, PIEZO1, PIGB, PIGG, PIGS, PIK3R5, PILRB, PIP4K2B, PIP5K1B, PIR, PITPNC1,
PJVK, PKHD1L1, PKIA, PKP1, PLBD1, PLCB4, PLCXD3, PLEKHA2, PLEKHA6, PLEKHA8, PLEKHG2, PLEKHM1P1, PLEKHO1, PLOD2, PLOD3, PLPP3, PLSCR1, PLXNA4, PMS1, PMS2P1, PMS2P5, PNMA2, PNPLA4, POC1A, POC1B,
POC1B-GALNT4, POGLUT1, POLD1, POLE2, POLG, POLR1G, POLR2J, POM121C, PPIL1, PPIL6, PPM1B, PPM1E, PPP1R35, PPP1R36, PPP1R3E, PPP1R3G, PPP1R9A, PPP2CB, PPP2R3C, PPP2R5A, PPP3CC, PPP4R3A, PPP6R3, PPT1, PRDM10-DT,
PRDM16, PRICKLE2, PRIMA1, PRKAR1B, PRKCA, PRKCE, PRKD1, PRKG1, PRMT2IP, PRNP, PROS1, PRPF3, PRPF31, PRR19, PRR29, PRRG2, PRRX2, PRSS12, PRXL2A, PSMA3-AS1, PSMB2, PSMD13, PSMG2, PSTK, PSTPIP2,
PTGFRN, PTGS2, PTMA, PTP4A1, PTPMT1, PTPN21, PTPRD, PTPRZ1, PXDC1, PYGO2, RAB18, RAB21, RAB2B, RAB40C, RAB43, RAB6D, RABEP2, RABL2A, RABL2B, RAD21-AS1, RAD51AP2, RAD51C, RAET1K, RAET1L, RALB,
RALGAPB, RANBP2, RASA1, RASA2, RASAL1, RASSF2, RASSF6, RAVER2, RBL1, RBM12B, RBM24, RBM27, RBM43, RBMS1, RBMX2, RBP1, RCOR1, RDH14, REL-DT, REV3L, RGMB, RGPD8, RGS16, RGS17, RGS2,
RHOJ, RIBC2, RILP, RIN3, RIOK3, RIPOR2, RLN2, RMND5A, RNASE4, RNF103-CHMP3, RNF121, RNF125, RNF138P1, RNF146, RNF19B, RNF222, RNF38, RNF40, RNPS1, RNU6ATAC, RO60, RORA, RORB, RPL13, RPL15,
RPL23AP53, RPL23AP7, RPL23AP82, RPL27A, RPP38, RPP38-DT, RPP40, RPRD1A, RPRML, RPS10, RPS10-NUDT3, RPS19, RPS27, RPS27A, RPS27L, RPSA, RPSA2, RRP7A, RRP7BP, RSAD2, RSPO1, RTL8B, RUBCNL, RUNX1T1, RUSC1-AS1,
RWDD2B, RXYLT1, RYBP, S100A10, S100A13, S100A6, S1PR5, SAC3D1, SAMD14, SAMD4A, SAP30, SARM1, SAXO2, SCAMP2, SCAMP4, SCARNA13, SCCPDH, SCG2, SCNN1B, SCNN1G, SCP2, SCRIB, SCRN1, SCYL2, SCYL3,
SDC1, SDK1, SEC11A, SEC22C, SEC23A, SEC23B, SEC24B, SECTM1, SELENBP1, SELENOH, SELENOP, SEMA4B, SEMA5B, SEPTIN10, SEPTIN7P2, SEPTIN7P9, SERF2-C15ORF63, SERHL2, SERPINA5, SETD7, SETD9, SETMAR, SEZ6L2, SFXN5, SGF29,
SGK3, SGMS2, SGPP1, SGPP2, SGSH, SGSM3, SH2B1, SH2D4A, SH3BGRL2, SH3BGRL3, SH3KBP1, SH3RF2, SHISA4, SHISA9, SHOC2, SHPRH, SHROOM2, SHTN1, SIK3, SILC1, SIM2, SIMC1, SIX4, SKIDA1, SLC12A2,
SLC12A5, SLC19A3, SLC22A4, SLC24A3, SLC25A10, SLC25A14, SLC25A21, SLC25A27, SLC25A38, SLC25A45, SLC26A11, SLC29A1, SLC2A1, SLC2A13, SLC2A4, SLC33A2, SLC35D3, SLC35E2B, SLC35F2, SLC37A2, SLC39A8, SLC41A1, SLC4A1AP, SLC4A2, SLC52A1,
SLC52A3, SLC66A1LP, SLC6A6, SLC71A1, SLC71A2, SLC71A3P, SLC8A3, SLC9A4, SLC9A8, SLC9B2, SLCO5A1, SLF2, SLIT1, SLMAP, SMAD3, SMAD4, SMC2, SMC3, SMC4, SMG7-AS1, SMG8, SMIM13, SMIM7, SMOX, SMURF2,
SNAI1, SNAI3-AS1, SNAP23, SNAR-E, SNHG4, SNORA13, SNORA14B, SNORA3A, SNORA4, SNORA48, SNORA50C, SNORA63, SNORA64, SNORA81, SNORD12, SNORD12C, SNORD15A, SNORD18A, SNORD26, SNORD32A, SNORD35B, SNORD36B, SNORD38A, SNORD42B, SNORD43,
SNORD45C, SNORD49B, SNORD50A, SNORD54, SNORD61, SNORD68, SNORD74, SNORD75, SNORD78, SNORD80, SNRPA, SNRPC, SNRPD2, SNRPD3, SNRPN, SNTB1, SNTB2, SNX12, SNX5, SOWAHD, SOX12, SOX9, SP1, SP110, SP3,
SPACA5, SPATA12, SPATA24, SPATS2, SPCS1, SPDEF, SPEN-AS1, SPRED1, SPSB4, SPTBN1, SPTLC3, SPTSSA, SRCAP, SRSF8, SS18L1, SSR4, SSTR1, ST7-AS1, ST7L, STAG3L4, STARD8, STARD9, STBD1, STK11IP, STK25,
STKLD1, STON1-GTF2A1L, STPG2, STUB1, STX10, STX7, STX8, STXBP5, STXBP6, SUGP1, SULF1, SUMO2, SUPT16H, SUZ12, SVIL, SWAP70, SWSAP1, SYN1, SYNDIG1, SYNE1, SYNM, SYNPO2, SYPL2, SYT2, SYT9,
TAB2, TAF3, TAF4, TAF5L, TAF6, TANGO6, TAPBPL, TARBP1, TASOR, TBC1D14, TBC1D9B, TBCD, TBCK, TBX1, TBX2, TBX6, TCEAL1, TCF12, TCP11L1, TCTN1, TDRD5, TEAD2, TEDC1, TEKT4P2, TENT4A,
TENT5D, TERF1, TEX10, TFAP2A, TFAP2E, TGFBR2, TGIF2LX, TGOLN2, THAP4, THAP8, THBD, THEM4, THRB, THSD1, TICRR, TIMM17B, TIMM8A, TIMM9, TINF2, TLCD5, TLK2, TLL1, TM2D1, TMCC3, TMEFF1,
TMEM106A, TMEM109, TMEM115, TMEM123, TMEM138, TMEM17, TMEM170B, TMEM181, TMEM185B, TMEM192, TMEM216, TMEM221, TMEM234, TMEM253, TMEM53, TMEM63A, TMEM65, TMEM91, TMOD1, TMSB15A, TMSB15B, TMT1A, TMTC1, TMTC2, TNFAIP3,
TNFRSF10B, TNFRSF21, TNFSF10, TNIK, TNK1, TNRC6B, TOB1, TOE1, TOM1L2, TOMM7, TOP1, TP53BP1, TP53INP1, TPD52, TPRA1, TPRG1L, TRAF3IP2, TRAF3IP2-AS1, TRAF5, TRAPPC4, TRIM15, TRIM2, TRIM28, TRIM29, TRIM38,
TRIM41, TRIM5, TRIM7, TRIR, TRMT10A, TRMT2B, TRMU, TRPC3, TRPS1, TSEN34, TSGA10, TSHZ2, TSNAXIP1, TSPYL2, TSSK3, TTC31, TTC9, TTLL11, TTLL7, TUBA8, TUBGCP2, TUSC3, TXLNA, TXNDC17, TXNL4B,
TYW1, TYW5, U2AF2, UBAC2, UBB, UBE2A, UBE2E1, UBE2H, UBE2S, UBE2V2, UBE3C, UBLCP1, UBN2, UBOX5, UBQLN1, UBR1, UBR2, UBR5, UBXN8, UCP1, UFC1, UGT8, ULBP1, ULK1, UMPS,
UNK, UPF2, UPF3A, UPK3B, UQCC1, URGCP-MRPS24, USP11, USP27X, USP3, USP32, UTS2B, VAMP4, VANGL2, VAT1L, VCPKMT, VDAC1, VMA22, VPS37C, VPS9D1, VSTM5, VWA2, WASH2P, WASHC2A, WASHC2EP, WDR11,
WDR26, WDR83OS, WDR90, WHAMM, WHAMMP2, WIPF1, WNK4, WNT10B, WSCD2, WWC1, WWC2, XKR9, XPO6, YAP1, YBEY, YEATS4, YIPF6, YJU2, YME1L1, YPEL2, YTHDF2, YWHAH-AS1, YWHAQ, ZBBX, ZBED5,
ZBTB20, ZBTB44, ZBTB7A, ZC3H18, ZCCHC12, ZCCHC14, ZCWPW1, ZDBF2, ZDHHC14, ZDHHC22, ZEB1, ZFAND1, ZFAND2B, ZFAND3, ZFAT, ZFHX4, ZFP36L1, ZFP69, ZFTRAF1, ZFX, ZFYVE21, ZFYVE9, ZIC3, ZMAT1, ZMYND11,
ZMYND12, ZMYND15, ZNF140, ZNF155, ZNF16, ZNF165, ZNF22, ZNF286A, ZNF286B, ZNF318, ZNF335, ZNF33B, ZNF354C, ZNF385B, ZNF391, ZNF395, ZNF417, ZNF428, ZNF431, ZNF432, ZNF440, ZNF442, ZNF444, ZNF446, ZNF467,
ZNF486, ZNF503, ZNF518A, ZNF570, ZNF574, ZNF579, ZNF583, ZNF587, ZNF613, ZNF619, ZNF628, ZNF644, ZNF658, ZNF682, ZNF688, ZNF697, ZNF711, ZNF718, ZNF721, ZNF740, ZNF747, ZNF764, ZNF775, ZNF777, ZNF782,
ZNF783, ZNF784, ZNF84, ZNF843, ZNF876P, ZNHIT1, ZNRF2P1, ZNRF2P2, ZSCAN21, ZSCAN31, ZSWIM4, ZXDA, ZXDB, ZYG11A
